Organism: Mus musculus
Source: Gene Ontology annotations
Aspect: biological process
Evidence codes: IEA electronic annotation; IMP mutant phenotype; ISO sequence orthology

Genes annotated directly (8):
- Gabrb3 (GABRB3, gamma-aminobutyric acid type A receptor subunit beta 3): acts upstream of or within, IMP PMID:26627235
- Kcnq3 (potassium voltage-gated channel, subfamily Q, member 3): acts upstream of or within, IMP PMID:19453707
- Grpr (gastrin releasing peptide receptor): involved in, IMP PMID:28280205
- Grcc10 (gene rich cluster, C10 gene): involved in, IEA; ISO
- Ndufs4 (NADH:ubiquinone oxidoreductase core subunit S4): acts upstream of or within, IMP PMID:28327638
- Dpp4 (dipeptidylpeptidase 4): acts upstream of or within, IMP PMID:16712972
- Kcnq2 (potassium voltage-gated channel, subfamily Q, member 2): acts upstream of or within, IMP PMID:19453707
- Grp (gastrin releasing peptide): involved in, IMP PMID:28280205

GO term: psychomotor behavior
The specific behavior of an organism that combines cognitive functions and physical movement. For example, driving a car, throwing a ball, or playing a musical instrument.
Identifier: GO:0036343
Parent terms: is a motor behavior
